# glucuronylgalactosylproteoglycan 4-beta-N-acetylgalactosaminyltransferase activity

Organism: Homo sapiens
Source: Gene Ontology annotations
Aspect: molecular function
Evidence codes: EXP inferred from experiment; IDA direct assay; IEA electronic annotation

Catalysis of the reaction: D-glucuronyl-1,3-beta-D-galactosylproteoglycan + UDP-N-acetylgalactosamine = N-acetyl-D-galactosaminyl-1,4-beta-D-glucuronyl-1,3-beta-D-galactosylproteoglycan + UDP.

Genes annotated directly (3):
- CSGALNACT1 (chondroitin sulfate N-acetylgalactosaminyltransferase 1): enables, IDA PMID:12163485; EXP PMID:21160489; EXP PMID:27599773; IEA
- CSGALNACT2 (chondroitin sulfate N-acetylgalactosaminyltransferase 2): enables, IEA
- EXTL2 (exostosin like glycosyltransferase 2): enables, IEA

Identifier: GO:0047237
Synonyms: glucuronylgalactosylproteoglycan beta-1,4-N-acetylgalactosaminyltransferase activity; N-acetylgalactosaminyltransferase I activity
Parent terms: is a acetylgalactosaminyltransferase activity
